Organism: Rattus norvegicus
Source: Rat Genome Database disease ontology annotations
Evidence codes: ISO sequence orthology

Genes annotated directly (1):
- Mei1 (meiotic double-stranded break formation protein 1): ISO from ClinVar; ISO from OMIM

Disease: oocyte/zygote/embryo maturation arrest 26
An oocyte/zygote/embryo maturation arrest that is characterized by recurrent pregnancy loss due to early embryonic arrest and implantation failure and that has material basis in homozygous or compound heterozygous mutation in the MEI1 gene on chromosome 22q13.2.
Identifier: DOID:0061334
Synonyms: OZEMA26
Parent terms: is a oocyte/zygote/embryo maturation arrest; is a Female Infertility
